abnormal transcriptional response to amino acid starvation
Schizosaccharomyces pombe, PomBase single-locus phenotype annotations

A conjugation phenotype in which regulation of transcription in response to starvation for one or more amino acids is abnormal.

Identifier: FYPO:0006444
Synonyms: abnormal regulation of transcription from RNA polymerase II promoter in response to amino acid starvation
Parent terms: is a abnormal cellular response to starvation during vegetative growth; is a abnormal regulation of transcription during vegetative growth

Genes whose perturbation gives this phenotype (1):
- gcn2 (eIF2 alpha kinase Gcn2): gcn2delta (deletion, transcript expression level) PMID:29432178
